hsa-miR-509-3p
Homo sapiens, ENCORI (starBase), predicted sites supported by Argonaute CLIP-seq

Targets (633):
USP42, ATP11A, PITPNA, PKM, POLK, TMBIM6, RAD9A, MAPK14, PCDHA3, DIMT1, NAV2, AFF1, KLF6, FADS1, ARHGEF6, IL24, CABLES1, PLP2, PRKCB, TNFSF12, SPOCK1, STXBP4, HOXB8, GABARAPL2, BRPF3,
DPY19L3, EPHA4, NUP98, NPAT, SLC6A8, SLC6A6, PLXNA2, GNAI3, FN1, GLYR1, EIF3A, BCAR1, TCEAL9, NIFK, LIFR, PLAU, CGGBP1, JAG1, YAP1, ACTR1A, NLK, PCDHGA1, PTPRF, ETV1, RARG,
NUDT21, CCNL2, PDLIM5, SCG3, SPRED2, CD302, NONO, DDX3X, LPXN, SH3PXD2A, TSPYL1, NRXN2, TVP23B, SNX13, STAT2, ARHGAP1, PCDHA2, CPSF7, GOLGA3, EIF2A, CNNM3, NDRG3, RBFOX1, PCDHGA3, ACTR2,
SLC7A6, FAIM2, POGLUT1, ZXDB, STBD1, AL391628.1, GOLT1B, TMED4, TBC1D5, CAMK2A, CDK2, SLC25A23, EIF6, ZNF117, TP53INP1, MSL1, RAC1, FLOT2, PCDHAC1, SLC5A3, VEGFA, ABCA5, RASA1, LPGAT1, ALDH1A2,
TM9SF3, ARF3, RGS7BP, RAP2A, CDH5, FBXL16, SYNGAP1, AC048338.2, ST8SIA3, IDS, ARHGEF7, LAMTOR3, PI15, OS9, MKNK2, GGA2, MAML3, AC099811.2, TPP1, RNF4, WAC, GOLPH3, SOAT1, AC048338.1, DERPC,
MAT2A, KBTBD2, CASD1, RAB5C, KATNBL1, KCTD7, CMTM6, AICDA, PBX3, CDC42EP2, SNAPC3, ANKS1A, PIAS3, BASP1, FLRT2, SHC1, NME4, SPOPL, DDAH1, CLTC, MUC1, NET1, SPATA2L, FKBP10, PCDHGC3,
GPD2, COQ8A, TPMT, PCDHA9, CRIM1, ADAM10, VGLL3, NR1D2, MAST4, BCAM, DGKQ, LRRC58, DENND6A, ARPP19, PNPLA8, PPP1R12B, TTN, NUDCD3, ATP2B2, UBTF, ARFGEF1, EIF1AD, NADK, CDK5RAP2, OSBPL9,
Z83844.2, UMPS, PCDHGA10, QTRT2, PSME3IP1, MED14, REEP3, PCDHGB3, HCFC1, RSPH3, NSG2, OSBP, ARHGEF3, ALDH1A3, VANGL1, ZMYM3, ARK2N, GAS7, NOL4L, CBX6, XPO4, MAP3K1, CRKL, DERL2, EFHD2,
CDKN2C, PCDHGB1, COPZ1, DENND5A, TMEM203, PTPRB, BMP2, SLC44A1, FAM199X, MLLT11, ZC3H11A, CCR7, NOTCH2, CERS6, MCM3, FABP3, TMSB10, ARRDC3, PCDHGA12, SSBP4, PALM2AKAP2, DDX17, HIGD1A, SUMO3, FAM171A1,
UFL1, AC244197.3, DEPP1, PPP1R2, SNX6, NEMP1, NETO2, ID2, ABL2, SOCS3, ATP10D, CDYL2, INTS10, PPP5C, PFKM, CSNK1D, SELENOI, ZNF107, EPCAM, CYB561, IGF2BP1, AFF4, ATF1, WNK1, ATG4A,
SUPT16H, GIPC1, SCAMP5, ZNF460, STAC, AKT1S1, MFAP3, KCNMA1, BTN3A1, ELAVL1, FRMD4A, ANKRD52, PCDHA8, MRPL19, ATP2B4, SARM1, NID1, CALU, POPDC1, LAMA5, PPP2R5C, CFLAR, PRRC2C, NOTCH1, EIF2AK1,
PCDHAC2, CDC42BPA, PSMB1, APOD, PEG3, SMG7, USP36, ATP5IF1, SCP2, PEG10, STRN, TMEM248, ZBTB20, CREBBP, TRIM33, ATP6V0A1, PSD3, HLF, TRIO, HTATIP2, NCEH1, IL1A, IREB2, PCDHGB4, DST,
MTCL2, DDX3Y, MEF2A, HMMR, SELENOT, BRWD3, PIK3R3, USP47, PCDHA13, LDB3, LDLR, ADCY6, MRPL49, VPS13B, ACSL4, IGFBP7, MTMR6, SUDS3, FAM241A, TNS4, CYP26B1, ASPM, SFXN5, HMBS, MPZL1,
CDV3, PLAGL1, SOX9, VGLL4, BAZ2A, IMPA2, MRPS25, RUFY3, ENTPD1, ZNF92, DEDD, PCDHGB2, HIP1, COPB1, E2F1, FAM107A, ACTN4, NRXN1, SHROOM4, DNAJB1, LTBP2, SLC29A2, ABLIM1, PCDHA11, PIK3C2A,
NRGN, MSRB3, MMGT1, SH3BP4, ARID5B, PRKACB, RAPGEF2, PCDHGA7, FOXJ2, PIP5K1C, ZDHHC2, SLC7A11, DIAPH1, PCDHGB7, CLIP1, ZFX, QKI, EID2, CHTF8, RAP2B, IRF1, DNAJC10, ANP32A, RFX7, EPB41L3,
GNA13, ZNF362, THRB, BCL2, CLIP3, PRKAR1A, NRN1, JMJD1C, ZNF558, ADD3, DCXR, SETD5, MEF2D, PRRX1, POLR3K, DFFA, INSM1, LARP4, TAB2, ST3GAL2, RBM5, PCDHA10, PTPN13, URGCP, BAZ1A,
PCDHGA6, B4GALT1, PTAR1, PPCDC, SSBP3, ASPHD2, MAF, AAK1, RTL8B, STX3, PRSS8, EIF4A2, KLHL36, FBXL5, TICRR, PDLIM1, POLE, TRAPPC6B, SERPINB9, CD164, COL6A1, HDLBP, ANKRD13A, MYLIP, VEZF1,
GRM5, PLCL2, PCDHGA8, H1-0, TRIP12, SH3GL3, PCDHA5, PTK2, ARID3A, GPR137C, EIF4E, PCDHGB5, SF3B4, SERPINE1, BLOC1S6, TRIP6, TOR3A, SRSF1, MEF2C, CLDN12, TP53INP2, TBX3, FLCN, POFUT3, NFYA,
ELK4, PCDHA4, NR2F6, RFFL, IRF2BPL, VEZT, PCDHGA5, RFC3, NCOA7, LCLAT1, ZNF280B, KDR, SGCB, ATXN7, PRKDC, MECP2, PAPPA, ID4, SMC1A, ACTN1, SOD2, TXLNA, PCDHGB6, HYCC1, GRIA2,
PLPP3, PCDHGA2, SCN8A, AP000944.5, RXRA, TCF7L2, PCDH7, ZHX1, FOXN2, TM4SF1, BTBD7, ST6GAL1, OTULIN, CITED4, MAP1LC3B, ZNF280D, KDM3A, UPF2, MCFD2, AHCYL1, WDR6, RBM47, PCDHA6, DAG1, RC3H1,
GALNT10, DOCK3, ZNF155, DCBLD2, ARL8A, TMEM50B, KDM2A, CRYBG3, DCTN3, PIP4K2A, RAI14, MGAT4A, FOXF2, BMPR2, TRIM14, KIF5C, PCDHGA4, FBLN1, ARRB2, PIM2, ZFP91, PXYLP1, NUP43, ATP5MG, MED1,
MAP3K20, UBN2, TRIB1, PRUNE1, DIABLO, CEACAM1, PCDHA1, TNKS2, MYO5A, GNPTAB, STMN1, PCDHA7, SLC25A36, FAT4, XYLB, DCAF12, CBL, TEAD1, ZFAND3, MYCBP2, UBE3A, TNFRSF21, SFPQ, CHD9, MIEF1,
SLC25A44, FOXM1, OLR1, PECAM1, MASP1, MYOM1, S100A11, OGG1, PAG1, RTL6, TTC14, DCTN5, FBN1, COL2A1, ERBIN, OVOL1, AC015813.2, PCDHGC5, PID1, REV3L, PHC3, PCDHA12, NR4A3, PCDHGA11, ARPC5,
PRCP, WAPL, AXL, HOXA10, NAP1L5, STK4, NTM, POLQ, PCDHGA9, ORMDL3, CDK8, SLC31A1, MEX3C, ZMYM4, FAM47E-STBD1, CLIC4, ITGAV, KIDINS220, COX10, SPTY2D1, RAB2B, PPP1CB, OPALIN, TRMT10A, PCDHGC4,
SP3, MBOAT1, CIZ1, PATL1, PLOD1, C6orf89, LATS1, IBA57, PTEN, INSIG1, RAF1, C1QTNF1, EPM2AIP1, ITPRIP, CUX1, CDK17, RYBP, PURB, PDXP, RIPOR1, PDPN, SEC31A, PISD, SHANK2, ZBED6,
PHLPP2, BDH2, TVP23C, ARAF, KANK2, ARID4B, TGOLN2, SNRNP48
